U251 Secretory Unclassified 30609389
Homo sapiens, Enrichr library SubCell BarCode

Set type: proteins located in a subcellular compartment
Resource: http://www.subcellbarcode.org/

Genes (1231):
ABCA1 ABCA2 ABCA7 ABCC5 ABCD3 ABHD12 ABHD13 ABHD16A ABHD17C ABHD2 ABHD5 ABHD6 ABI3BP ACBD5 ACOX1 ACSL1 ACSL3 ACSL5 ADAM10 ADAM12 ADAM15 ADAM17 ADAM19 ADAM21 ADAM23
ADAMTS1 ADAMTS15 ADAMTS5 ADGRA3 ADGRE5 ADGRG2 ADIPOR2 ADORA1 ADORA2B ADPGK ADRA1B AGA AGPAT1 AGPAT2 AGPAT4 AIFM2 AKAP11 ALDH3A2 ALG1 ALG11 ALG2 ALG8 ALYREF AMIGO1 AMIGO2
ANGEL1 ANKH ANKIB1 ANKLE2 ANKRD27 ANKRD46 ANO10 ANO6 ANO8 AP2A1 AP2B1 AP2M1 APBB2 APCDD1L APH1A APLP1 APLP2 APMAP APP AREL1 ARHGAP45 ARHGEF2 ARHGEF3 ARHGEF39 ARHGEF4
ARL1 ARL13B ARL4A ARL5A ARL6IP5 ARLN ARR3 ARSJ ARVCF ASPHD2 ASPM ASPNAT ASTE1 ATF6 ATF6B ATL3 ATP11B ATP13A1 ATP13A3 ATP2A2 ATP2B2 ATP2B3 ATP6AP1 ATP6AP2 ATP7A
ATP7B ATP8B1 AUP1 AURKAIP1 B3GALNT2 B3GALT6 B3GAT3 B3GNT1 B3GNT5 B4GALNT1 B4GALT3 B4GALT5 B4GALT6 B4GALT7 BACE1 BAG2 BCAM BCAP31 BCL2L12 BET1 BLTP1 BLTP2 BLZF1 BMPR1A BMPR1B
BMPR2 BNIP1 BSCL2 BTBD9 BTN3A1 BTN3A2 BTN3A3 C12orf75 C1GALT1C1 C1orf21 C1QL1 C2CD2 C6orf120 C6orf89 CA9 CABLES2 CACFD1 CADM3 CALCRL CAMLG CANT1 CAV2 CCDC136 CCDC14 CCDC167
CCDC77 CCDC80 CCNG1 CCNJL CCNY CCPG1 CD151 CD164 CD320 CD55 CD59 CD70 CD81 CD82 CD99 CD99L2 CDC42SE1 CDC42SE2 CDC50A CDCA3 CDH13 CDH5 CDK5RAP2 CDK5RAP3 CDKAL1
CDKL5 CDON CDR2 CDS1 CDS2 CELSR3 CEMIP CEMIP2 CEP290 CEPT1 CERK CERS1 CERS2 CERS6 CHMP6 CHP1 CHPF CHPF2 CHPT1 CHRDL1 CHST10 CHST12 CHST7 CISD2 CKAP4
CLCN2 CLDN12 CLDND1 CLINT1 CLIP4 CLPTM1 CLSTN1 CMTM3 CMTM4 CMTM6 CNKSR2 CNKSR3 CNNM3 CNOT1 CNOT10 CNOT11 COL12A1 COL4A2 COMT COQ10A COQ4 COQ7 CORO2A CPT1C CREB3
CRELD1 CRIM1 CRLF1 CROT CSMD2 CSNK1G2 CST3 CTDSP1 CTDSP2 CTDSPL CTSK CXADR CXCL8 CYB561 CYB561A3 CYB5B CYB5D2 CYB5R3 CYP20A1 CYP2U1 CYP4V2 DAG1 DCAKD DCBLD2 DDOST
DDR1 DDR2 DDRGK1 DEGS1 DERL2 DESI2 DGAT1 DGAT2 DHCR24 DHCR7 DHDDS DHRS1 DHRS13 DHRS2 DHRS7 DIPK1A DIPK2A DIRAS1 DISC1 DLAT DNAJB12 DNAJB2 DNAJC1 DNAJC18 DNAJC25
DNASE1L1 DOCK10 DOCK6 DOLPP1 DPM1 DPM3 DPY19L3 DPY19L4 DSEL DSG2 DYNC2I1 DYSF DZIP3 EBF1 EBP ECE1 ECT2 EFNB1 EFNB2 EFNB3 EGF EGFR EIF2AK3 ELOVL2 ELOVL6
ELOVL7 EMC1 EMC4 EMC7 EMC8 EMP1 EMP3 ENG ENPP1 ENTREP3 EPB41L1 EPB41L3 EPHA4 EPHA5 EPHB1 EPHB2 EPHB3 EPHX1 EPHX4 ERGIC1 ERGIC2 ERGIC3 ERLEC1 ERMAP ESYT2
EVA1A EVA1B EVC EVI2B EXT1 EXTL3 F13B F2R F8 FAABTP FADS2 FAF2 FAM13C FAM161A FAM171A2 FAM171B FAM193A FAM193B FAM20B FAM241B FAM47E-STBD1 FAM8A1 FAR1 FAR2 FASTK
FASTKD3 FAT1 FAT3 FAT4 FBXL2 FBXL20 FBXO34 FGFR1 FGFRL1 FHDC1 FIBCD1 FICD FITM2 FJX1 FKBP8 FKTN FLOT1 FLRT3 FMNL1 FNDC3A FNDC3B FOLH1 FRS2 FUNDC1 FZD2
FZD4 FZD6 FZD7 FZD8 GADD45GIP1 GALC GALNT10 GALNT16 GALNT5 GALNT7 GAP43 GAS1 GAS2L3 GAS6 GASK1B GDAP2 GDE1 GDPD1 GDPD5 GET1 GFAP GGCX GGNBP2 GGT1 GHDC
GJB2 GJC1 GK5 GLB1 GLIPR1 GLRB GLT8D2 GNA12 GNAI1 GNAI2 GNAI3 GNAS GNAZ GNB4 GNG11 GNG12 GNG2 GNG4 GNG7 GNPAT GNPTAB GOLGA7B GOLPH3 GOLT1B GORASP1
GORASP2 GOSR2 GPAA1 GPAT3 GPAT4 GPNMB GPR161 GPR176 GPR180 GPRC5B GRAMD1A GRAMD1B GRAMD2B GRAMD4 GRK6 GRSF1 GSAP GTPBP2 GUCD1 GUCY1B1 GXYLT2 HACD1 HACD2 HACD3 HACL2
HAS2 HBEGF HCN2 HEG1 HEPH HERPUD1 HHAT HHIP HLA-A HLA-B HLA-E HLA-F HMGCR HMOX2 HPSE HRH1 HS3ST3A1 HSD17B11 HSD17B12 HSD17B7 HYAL2 HYCC2 IBTK ICOSLG IFITM10
IFNAR1 IFNAR2 IFNGR1 IGF1R IGHA1 IGSF3 IGSF8 IL10RB IL11 IL13RA1 IL1RAP IL27RA IL4R IL6ST IL7R INF2 INSIG2 INSYN2B IP6K1 ITGA2 ITGA3 ITGA4 ITGA5 ITGA6 ITGA7
ITGAV ITGB1 ITGB1BP1 ITGB2 ITGB3 ITGB8 ITPRID2 ITPRIPL2 JAK2 JKAMP JPH1 JPH2 KCNJ2 KDR KDSR KIAA0232 KIAA0753 KIAA1549 KIAA1586 KIDINS220 KITLG KMT5C KRIT1 KRT18 KRTCAP2
KTN1 LACTB LAMC2 LAPTM4B LBR LCLAT1 LDAH LDLRAD3 LDLRAP1 LEPROT LFNG LGALS1 LGALS8 LGR4 LIFR LIN7B LIN7C LINS1 LIPG LLGL2 LMAN1 LMAN2 LMAN2L LMBR1 LNPK
LONP2 LOX LOXL2 LPCAT1 LPCAT2 LRCH4 LRFN3 LRIG2 LRP1 LRP11 LRP4 LRP8 LRRC59 LSM14A LSS LTAP1 LTBP4 LTBR LYN LYPD1 LYPD6 LYSMD3 MAGT1 MAMDC2 MAN2A1
MAN2A2 MANBAL MANEA MANEAL MAP3K1 MAP3K11 MAP6D1 MARCHF6 MARCKSL1 MARF1 MARK2 MARK3 MARK4 MBOAT1 MBOAT2 MBOAT7 MBP MCAT MCF2 MCM10 MDK MET METTL8 METTL9 MFGE8
MGAT2 MGAT4A MGAT4B MGRN1 MIA3 MIB1 MICAL2 MILR1 MME MMP14 MMP2 MOGS MOSPD1 MOSPD3 MOXD1 MPP2 MRM1 MRM3 MRPL1 MRPL10 MRPL11 MRPL13 MRPL14 MRPL15 MRPL16
MRPL17 MRPL19 MRPL2 MRPL20 MRPL21 MRPL22 MRPL23 MRPL24 MRPL28 MRPL32 MRPL34 MRPL37 MRPL39 MRPL4 MRPL40 MRPL41 MRPL43 MRPL44 MRPL45 MRPL46 MRPL47 MRPL48 MRPL49 MRPL50 MRPL52
MRPL53 MRPL54 MRPL57 MRPL9 MRPS11 MRPS12 MRPS26 MRPS30 MRPS33 MSTN MT-ATP8 MTDH MTERF1 MTRFR MYO10 MYO5A MYO5B MYO5C MYOF MYORG NAALADL2 NACAD NAGLU NAPEPLD NAT14
NBR1 NCEH1 NCLN NCSTN NDNF NDP NEB NEGR1 NET1 NEU3 NEXN NFE2L1 NFE2L3 NGFR NHSL3 NID1 NID2 NINJ1 NIPA1 NLGN1 NLGN4Y NMU NOMO2 NOTCH2 NPDC1
NRCAM NRN1 NRP1 NRP2 NRSN2 NSDHL NSUN4 NT5E NTM NTN1 NTRK3 NXPE3 NXPH4 ODF2L ODR4 OFD1 OGFOD2 ORAI1 OS9 OSBPL3 OSBPL5 OSBPL8 P3H1 PACC1 PACSIN3
PAFAH2 PALM2AKAP2 PALM3 PAM PAQR7 PARD6G PARP12 PARP2 PCDH10 PCDH18 PCDH20 PCDH9 PCDHB10 PCDHB14 PCDHB2 PCDHGA4 PCDHGA9 PCNX4 PCSK5 PCYOX1L PDCD1LG2 PDE3A PDPN PEX1 PEX10
PEX11A PEX11B PEX12 PEX13 PEX2 PEX26 PEX3 PEX6 PGAP2 PGAP6 PGRMC1 PGRMC2 PHTF1 PHYH PIEZO1 PIGA PIGC PIGH PIGK PIGL PIGM PIGO PIGS PIGT PIGW
PIGX PITPNM1 PITPNM3 PKD2 PKMYT1 PLAT PLAUR PLCB4 PLCD1 PLCD3 PLCH1 PLD2 PLEC PLEK PLEKHB2 PLEKHH3 PLOD3 PLP2 PLPP3 PLPP4 PLPP5 PLPP6 PLSCR1 PLXNA2 PLXNA3
PLXNB1 PLXNB2 PLXNB3 PMAIP1 PNPLA6 PNPLA8 PODXL PODXL2 POMGNT2 POMT1 POMT2 PON2 POR PORCN PPP1R15B PPP1R16A PPP1R3F PREB PRPH PRR11 PRRG1 PRRT3 PRXL2C PSEN1 PTDSS1
PTGFRN PTPN13 PTPN2 PTPRB PTPRJ PTPRZ1 PTRH2 PUM1 PUSL1 PXDN PXMP2 PXMP4 PXYLP1 QPCTL RAB10 RAB11A RAB12 RAB13 RAB18 RAB20 RAB21 RAB22A RAB23 RAB26 RAB27A
RAB30 RAB31 RAB32 RAB34 RAB35 RAB36 RAB3A RAB3B RAB5A RAB5B RAB5C RAB8A RAB8B RABAC1 RABL3 RALB RANBP6 RAP1A RAP1B RAP2A RASSF1 RB1CC1 RCN2 RDH10 RDH11
RDH14 RECK REEP3 REEP4 RETSAT RFFL RFT1 RGMB RGS12 RGS17 RGS19 RHBDD1 RHBDD2 RHOB RHOG RHOJ RHOQ RNF11 RNF139 RNF145 RNF150 RNF170 RNF180 RNF19A RNF19B
RNF217 RNF24 RNF41 RNFT1 ROBO1 ROR1 RP2 RPGRIP1L RPN1 RPS27 RPS27L RPUSD3 RPUSD4 RRAS2 RRBP1 RUFY2 RUSF1 RXYLT1 SACM1L SAYSD1 SC5D SCAMP4 SCAP SCARA3 SCARB1
SCARF2 SCFD1 SCP2 SDC1 SDC2 SDK1 SEC11A SEC11C SEC22A SEC61A2 SEC61B SEC62 SEC63 SECISBP2L SEL1L3 SELENON SELENOS SEMA3C SEMA4B SEMA4C SEMA4D SEMA6B SEMA7A SEZ6L2 SFRP1
SFT2D2 SGCB SGCE SGPL1 SGPP1 SH3TC2 SHISA2 SIAE SIRPA SLC10A7 SLC12A1 SLC12A6 SLC19A1 SLC1A3 SLC20A1 SLC20A2 SLC22A23 SLC22A5 SLC23A2 SLC25A17 SLC25A4 SLC27A4 SLC2A12 SLC30A4 SLC31A1
SLC33A2 SLC35B1 SLC35D2 SLC35E2B SLC35E4 SLC35F2 SLC35G2 SLC38A1 SLC38A10 SLC39A10 SLC39A11 SLC39A13 SLC39A14 SLC39A6 SLC39A8 SLC39A9 SLC41A3 SLC44A1 SLC44A5 SLC45A3 SLC48A1 SLC4A10 SLC4A2 SLC5A6 SLC66A2
SLC67A2 SLC6A8 SLC75A1 SLC7A1 SLC9A1 SLC9A6 SLC9B2 SLC9D1 SLFN12 SLIT2 SMIM13 SMIM14 SMIM19 SMO SMPD2 SNAP25 SOCS5 SPATA13 SPCS1 SPCS2 SPCS3 SPHK2 SPICE1 SPRING1 SPTLC1
SQLE SRD5A3 SREBF1 SRPRA SSR4 ST3GAL2 ST3GAL3 ST7 ST8SIA4 STEAP1 STEAP3 STIM1 STING1 STK16 STOML1 STX10 STX3 STX5 SUCO SULF2 SURF4 SUSD5 SWT1 SYPL1 SYPL2
SYS1 SYT11 SYTL4 TAP2 TAX1BP1 TBC1D20 TBC1D31 TBL2 TBXAS1 TCF25 TCTN2 TECR TEDC1 TEFM TENM2 TENM3 TENM4 TESK1 TEX264 TGFB3 TGFBR1 TGFBR2 THSD1 THY1 TICAM2
TIMP1 TLCD1 TLR3 TLR4 TLR6 TM2D3 TMBIM1 TMC7 TMCC1 TMCC3 TMCO1 TMED1 TMED10 TMED2 TMED3 TMED4 TMED5 TMED9 TMEM108 TMEM120B TMEM131 TMEM131L TMEM132A TMEM134 TMEM135
TMEM138 TMEM147 TMEM154 TMEM158 TMEM161A TMEM164 TMEM17 TMEM179B TMEM203 TMEM205 TMEM208 TMEM219 TMEM222 TMEM230 TMEM245 TMEM248 TMEM258 TMEM259 TMEM38A TMEM39A TMEM40 TMEM41A TMEM41B TMEM43 TMEM47
TMEM59L TMEM62 TMEM63B TMEM67 TMEM68 TMEM9 TMEM94 TMPPE TMT1A TMT1B TMTC4 TMUB1 TMUB2 TMX1 TMX2 TNFRSF10B TNFRSF11B TNFRSF12A TNFRSF19 TNFRSF1A TNIP2 TNK2 TOR1AIP2 TOR4A TPBG
TPST1 TRAM1L1 TRPM7 TRUB2 TSKU TSPAN14 TSPAN2 TSPAN5 TTC13 TTC3 TTC7B TTLL5 TULP3 TUSC3 TWNK TXNDC15 TYK2 TYRO3 TYSND1 TYW1 UBAC2 UBE2G2 UBE2J1 UBE2J2 UBE2W
UBL3 UBTD2 UBXN4 UFL1 UFSP2 UGT8 UHMK1 ULBP3 ULK1 UNC13C UNC5B UNC5D USP12 USP20 USP31 USP46 USP6NL VAMP3 VAPB VIM VKORC1L1 VLDLR VMA12 VMA21 VMA22
VPS13A VPS13B WBP1L WDR20 WFS1 WHR1 WLS WNT5A WNT5B WWOX WWP1 XPR1 XYLT2 YIF1A YIF1B ZBTB1 ZC3HAV1 ZCCHC24 ZDHHC12 ZDHHC2 ZDHHC21 ZDHHC3 ZDHHC7 ZDHHC9 ZFYVE26
ZMPSTE24 ZNF20 ZNF501 ZNF552 ZNRF3 ZW10
